Organism: Schizosaccharomyces pombe
Source: PomBase single-locus phenotype annotations

Genes whose perturbation gives this phenotype (2):
- aal1 (ncRNA): aal1+ (wild_type, Overexpression, Other) PMID:39358553
- rrs1 (ribosome biogenesis protein Rrs1): rrs1-L51P (nucleotide_mutation, Not assayed or wild type, Other) PMID:26122634; rrs1-D14/22G (amino_acid_mutation, Not assayed or wild type, Other) PMID:26122634

Phenotype: decreased cytosolic monomeric ribosome level
A physical cellular phenotype observed in the vegetative growth phase of the life cycle in which cells contain fewer monomeric ribosomes (80S monosomes) in the cytosol than normal.
Identifier: FYPO:0004706
Synonyms: cytosolic monomeric ribosomes present at decreased level; decreased cytosolic 80S monosome level; decreased cytosolic monomeric 80S ribosome level; decreased cytosolic monomeric ribosome level during vegetative growth; decreased level of cytosolic monomeric ribosomes; reduced cytosolic monomeric ribosome level
Parent terms: is a altered level of macromolecular complex during vegetative growth
